pri-miRNA transcription by RNA polymerase II
Mus musculus, miEAA, miRPathDB GO Biological process mature

microRNAs (1):
- mmu-miR-2861
